# Ribosomal scanning and start codon recognition

Organism: Homo sapiens
Source: miEAA, miRPathDB Reactome mature

microRNAs (23):
hsa-let-7a-5p, hsa-miR-100-5p, hsa-miR-1250-5p, hsa-miR-125b-5p, hsa-miR-1260b, hsa-miR-149-5p, hsa-miR-16-5p, hsa-miR-186-5p, hsa-miR-18a-3p, hsa-miR-208a-3p, hsa-miR-208b-3p, hsa-miR-222-3p, hsa-miR-331-3p, hsa-miR-423-3p, hsa-miR-425-5p, hsa-miR-4477a, hsa-miR-484, hsa-miR-488-3p, hsa-miR-615-3p, hsa-miR-652-3p, hsa-miR-653-5p, hsa-miR-744-5p, hsa-miR-92a-3p
